# Hypofibrinogenemia

Organism: Homo sapiens
Source: DisGeNET, all sources
Class: Disease or Syndrome

Score 0.1 to 0.3 (34):
- FGG (fibrinogen gamma chain)
- FGB (fibrinogen beta chain)
- FGA (fibrinogen alpha chain)
- AHCY (adenosylhomocysteinase)
- ANK1 (ankyrin 1)
- XIAP (X-linked inhibitor of apoptosis)
- EPB42 (erythrocyte membrane protein band 4.2)
- CFH (complement factor H)
- CFI (complement factor I)
- CD46 (CD46 molecule)
- NPM1 (nucleophosmin 1)
- NUMA1 (nuclear mitotic apparatus protein 1)
- PML (PML nuclear body scaffold)
- PRF1 (perforin 1)
- PRKAR1A (protein kinase cAMP-dependent type I regulatory subunit alpha)
- RARA (retinoic acid receptor alpha)
- SLC4A1 (solute carrier family 4 member 1 (Diego blood group))
- SPTA1 (spectrin alpha, erythrocytic 1)
- SPTB (spectrin beta, erythrocytic)
- STAT3 (signal transducer and activator of transcription 3)
- STAT5B (signal transducer and activator of transcription 5B)
- ZBTB16 (zinc finger and BTB domain containing 16)
- STX11 (syntaxin 11)
- SLC7A7 (solute carrier family 7 member 7)
- GNA14 (G protein subunit alpha 14)
- BCOR (BCL6 corepressor)
- NGLY1 (N-glycanase 1)
- NABP1 (nucleic acid binding protein 1)
- TBL1XR1 (TBL1X/Y related 1)
- FIP1L1 (factor interacting with PAPOLA and CPSF1)
- HAVCR2 (hepatitis A virus cellular receptor 2)
- UNC13D (unc-13 homolog D)
- IRF2BP2 (interferon regulatory factor 2 binding protein 2)
- HELLPAR (HELLP associated long non-coding RNA)

Score below 0.1, mostly text-mined (26):
- F2 (coagulation factor II, thrombin)
- F3 (coagulation factor III, tissue factor)
- IL2 (interleukin 2)
- ALB (albumin)
- SERPINC1 (serpin family C member 1)
- COX8A (cytochrome c oxidase subunit 8A)
- CYLD (CYLD lysine 63 deubiquitinase)
- F10 (coagulation factor X)
- FANCB (FA complementation group B)
- IL2RG (interleukin 2 receptor subunit gamma)
- IL6 (interleukin 6)
- IL10 (interleukin 10)
- PLAT (plasminogen activator, tissue type)
- PLAU (plasminogen activator, urokinase)
- TAT (tyrosine aminotransferase)
- TBCD (tubulin folding cofactor D)
- VTN (vitronectin)
- VWF (von Willebrand factor)
- MYOM2 (myomesin 2)
- RHOF (ras homolog family member F, filopodia associated)
- OTOR (otoraplin)
- TNMD (tenomodulin)
- ASRGL1 (asparaginase and isoaspartyl peptidase 1)
- RNF34 (ring finger protein 34)
- ASPG (asparaginase)
- MFT2 (Trichoepithelioma, multiple familial, 2)

UMLS: C0553681
